GO term: positive regulation of protein K63-linked deubiquitination
Species: Mus musculus
Database: Gene Ontology annotations
Description: Any process that activates or increases the frequency, rate or extent of protein K63-linked deubiquitination.
Identifier: GO:1903006
Synonyms: up regulation of protein K63-linked deubiquitination; up-regulation of protein K63-linked deubiquitination; upregulation of protein K63-linked deubiquitination
Parent terms: is a positive regulation of protein deubiquitination; is a regulation of protein K63-linked deubiquitination
Regulates: positively regulates protein K63-linked deubiquitination
Aspect: biological process
Evidence codes: IEA electronic annotation; ISO sequence orthology; ISS sequence or structural similarity

Genes annotated directly (2):
- Vcp (valosin containing protein): involved in, IEA; ISO
- Nop53 (NOP53 ribosome biogenesis factor): involved in, ISS; IEA; ISO
